Organism: Macaca mulatta
Source: Gene Ontology annotations
Aspect: biological process
Evidence codes: IEA electronic annotation

Genes annotated directly (3):
- SLC5A8 (solute carrier family 5 member 8): involved in, IEA
- SLC26A7 (solute carrier family 26 member 7): involved in, IEA
- AQP6 (aquaporin 6): involved in, IEA

GO term: nitrate transmembrane transport
The directed movement of nitrate into, out of or within a cell, or between cells, by means of some agent such as a transporter or pore.
Identifier: GO:0015706
Parent terms: is a transmembrane transport; is a nitrate import
